# BETA-CARYOPHYLLENE

Organism: Homo sapiens
Source: Probes & Drugs

Targets (4):
- CNR2 (cannabinoid receptor 2): agonist; biochemical pActivity 6.27; cellular pActivity 6.27
- KMT2A (lysine methyltransferase 2A): biochemical pActivity 4.4
- MEN1 (menin 1): biochemical pActivity 4.4
- PPARA (peroxisome proliferator activated receptor alpha): biochemical pActivity 5.02
